microRNA set: GO0071260 cellular response to mechanical stimulus
Species: Rattus norvegicus
Database: miEAA, miRWalk GO mature

microRNAs (4):
- rno-miR-124-3p
- rno-miR-133a-3p
- rno-miR-145-5p
- rno-miR-29b-3p
